Gene set: Chiari malformation type 3
Species: Homo sapiens
Database: Enrichr library Rare Diseases AutoRIF ARCHS4 Predictions
Set type: genes associated with a disease
Resource: https://amp.pharm.mssm.edu/geneshot/

Genes (200):
SERPINC1, EPB41L2, SPTAN1, PAH, BOK, NEO1, MPDZ, FGG, GTF2IP4, ITIH2, ABL1, C1S, CFI, HSD17B4, AFF4, F7, LAMB2, ACO1, GLUD1, SERPINF2, FGL1, TEAD1, C1R, GPT2, MST1,
AFM, ALB, ASGR2, ZCCHC24, F9, HP, ADH1B, LRP1, FAM168A, SCARB1, PROS1, NCKAP1, AOX1, MAOB, DOCK1, EPHX1, FTCD, PLXNB1, POR, TTYH3, SLC39A14, ASAP3, ABCB4, CTIF, RARRES2,
ADH6, PC, SERPINA4, SNX33, HS6ST1, COL18A1, ADGRL2, COL27A1, SPTBN1, CPB2, C2orf72, ALDH3A2, DPYS, SMARCA1, GJB1, PRODH2, APP, OBSL1, ANG, ZC3H7B, F11, ARHGEF40, PLG, CTNND1, ACSM5,
PTPRS, AHSG, C4BPA, HPN, INHBC, MTSS2, MAP4K4, SASH1, FGA, NAV2, DYNC1LI2, SLC12A4, C4B_2, GPR107, CFB, SEMA4G, LGR4, FGB, AGXT, LRIG1, TMEM63B, C5, MBL2, C4B, HGFAC,
SORT1, CYP2C8, QKI, TJP1, ARHGEF10L, ITIH1, SDC2, MEGF8, PEG3, ORM2, ANGPTL3, AGT, CTNNA1, MYH10, ITIH4, KNG1, SERPINA5, APOB, SLC2A2, FMNL2, ARHGAP21, SH3PXD2A, TJP2, PLCG1, F2,
APOA5, F5, SIK2, WWC2, ARHGAP35, PRRC2B, TF, NOMO1, SULT2A1, TSPAN9, ORM1, FGFR4, SERPINA1, SEPTIN2, APOC4-APOC2, SERPINA7, SERPINA11, AMBP, CFH, SERPINF1, NFE2L1, RRBP1, H6PD, PTPRK, ASGR1,
HSD17B6, FSTL1, PTPRM, UGT2B10, KIF1B, SREBF2, ALDH4A1, NLGN2, APOH, FADS2, HPR, LAMB1, DAG1, SERPIND1, DYNC1H1, MAP4, NID1, MST1P2, C4A, C8A, SLC38A3, SEPTIN10, CP, C8B, ITIH3,
ACSS3, A2M, LAMC1, VTN, SORBS1, C3, HDLBP, CDC42BPB, NDST1, MAT1A, TMT1A, UBFD1, FKBP10, FRAS1, SERPING1, ZCCHC14, LSS, FERMT2, DAB2IP, TIMP2, ATRN, AFDN, FZD4, SH3PXD2B, PROC
